Organism: Homo sapiens
Source: Probes & Drugs

Targets (13):
- ALDH1A1 (aldehyde dehydrogenase 1 family member A1): biochemical pActivity 4.45
- ALOX15 (arachidonate 15-lipoxygenase): biochemical pActivity 4.9
- CASP1 (caspase 1): biochemical pActivity 4.6
- CASP7 (caspase 7): biochemical pActivity 4.6
- FFP: biochemical pActivity 4.3
- HPGD (15-hydroxyprostaglandin dehydrogenase): biochemical pActivity 4.5
- HSD17B10 (hydroxysteroid 17-beta dehydrogenase 10): biochemical pActivity 4.5
- IMPA1 (inositol monophosphatase 1): biochemical pActivity 8.1
- KDM4E (lysine demethylase 4E): biochemical pActivity 4.55
- LMNA (lamin A/C): biochemical pActivity 7.8
- MAPT (microtubule associated protein tau): biochemical pActivity 4.4
- TP53 (tumor protein p53): biochemical pActivity 5.0
- TSHR (thyroid stimulating hormone receptor): biochemical pActivity 5.2

Compound: MMV006767
